Gene set: Human herpesvirus 4 type 2 LMP-1
Species: Homo sapiens
Database: Enrichr library Virus-Host PPI P-HIPSTer 2020
Set type: human proteins that interact, or are predicted to interact, with a virus or viral protein
Resource: http://phipster.org/

Genes (9):
BAG3, ESR1, GRB2, SRC, STAT1, STAT3, YWHAB, YWHAQ, YWHAZ
